Gcm2 (glial cells missing homolog 2)
Mus musculus, DoRothEA, low-confidence levels D and E

Confidence scale: A (highest, curated) to E (lowest, predicted from motifs or co-expression)

Confidence E, positive mode of regulation (414):
1110004F10Rik, A1bg, Acadm, Ackr2, Acot7, Acp5, Actr8, Acy1, Adam7, Adap2, Adcy5, Adra1d, Adra2c, Agbl5, Ak3, Akap10, Akap7, Alkal2, Ankrd29, Ankrd34b, Ano7, Apc2, Aplp1, Aptx, Arap1,
Arfgef1, Arhgap29, Arhgap42, Arhgef10l, Arpin, Asb2, Aspscr1, Atp13a2, B3gnt5, Baalc, Bahd1, Baiap2, Bap1, Baz2a, BC003965, BC017158, BC034090, Bcar1, Bclaf1, Blnk, Bltp1, Bltp3a, Brat1, Brms1, Btg1,
C1qtnf1, C1ra, C1rb, C2, C2cd4c, Cables2, Cacna1c, Camta2, Capn10, Card19, Carmil3, Casr, Ccdc137, Ccdc88b, Ccng2, Ccr7, Cdkl1, Celf2, Cenpu, Cflar, Chkb, Chpf, Chrm1, Chrna4, Cln6,
Cpe, Cpsf1, Crtc3, Csnk1g3, Ctse, Cul1, Cxxc1, Cyb5a, Cyp2d10, Cyp2d11, Cyp2d12, Cyp2d22, Cyp2d26, Cyp2d34, Cyp2d40, Cyp2d9, Cyp2s1, Ddit4l, Dennd4b, Dennd6a, Depdc1a, Depdc5, Dffa, Dhcr24, Dhrs7b,
Diaph2, Dip2a, Dlc1, Dlg4, Dnah3, Dnlz, Dnttip1, Dusp7, Echdc1, Egr1, Eif2ak3, Eif4g1, Elavl1, Elavl2, Elmo2, Emilin1, Epha8, Ephx3, Ercc6, Esm1, Evc2, Evi5l, F10, Fam163a, Fam167a,
Fam89a, Fbp1, Fbxl20, Fbxl3, Fbxo45, Fev, Fgd4, Fgf17, Fggy, Fn1, Foxn3, Foxp4, Fzd10, Gabrb2, Gapvd1, Garnl3, Gba2, Gjb6, Gls, Gna12, Gnb2, Gngt1, Golga7b, Gpt, Grcc10,
Grpel2, Gstcd, Higd1a, Hipk2, Hnf4g, Hoxb7, Hoxc12, Hspa1l, Hspb1, Hspg2, Hyal5, Hykk, Iba57, Iffo2, Ifitm1, Ifitm2, Ifitm3, Ifitm6, Ifitm7, Ift88, Igdcc3, Il10rb, Il18r1, Irx1, Irx6,
Itga4, Itprip, Jam2, Jmjd7, Jph4, Kazn, Kcnk13, Kctd7, Kif22, Kif5a, Klhl4, Kri1, Krt7, Krt8, Lama5, Lap3, Lasp1, Lcorl, Ldlrad3, Lias, Lin7a, Lins1, Lman1, Lmo7, Lmtk3,
Lnpep, Lrrk1, Lyn, Magi1, Map1s, Marchf11, Mark4, Mbp, Metrnl, Mfap1a, Mfap1b, Mfap2, Mgat3, Mib2, Mink1, Mknk1, Mob2, Mob3c, Mob4, Mospd1, Mpp1, Mrnip, Mroh1, Mroh2b, Mtcl2,
Mtmr12, Myo15a, Myo18a, Nadk, Ndufaf5, Ndufb11, Ndufb11b, Neo1, Niban3, Nob1, Nos1ap, Npas2, Nr1h3, Nrbp2, Nsmf, Ntng2, Nub1, Nxnl2, Ogg1, Or6b1, Osbpl6, Otp, Oxld1, Pacc1, Pbx3,
Pcbd2, Pdcd1, Pdcd2, Pde6h, Pdlim2, Pdlim7, Pemt, Phf7, Piezo1, Pigt, Pitpnm1, Pjvk, Pkd1l2, Pkmyt1, Pla2g15, Pla2g4b, Plekhd1, Plekhg1, Plekho1, Plppr3, Plxnb1, Polr3h, Pop1, Pou3f1, Pram1,
Prkch, Prkg2, Prkra, Psip1, Ptf1a, Pth, Pth1r, Ptpa, Pudp, Rab11fip5, Rabgef1, Rac3, Rai14, Rarg, Rars2, Rbbp8, Rgp1, Rgs14, Rgs6, Ric8a, Rida, Rnf220, Rnf44, Ro60, Rpl7,
Rpl9-ps1, Rps2, Rps27rt, Rptor, Rspo4, Rtkn2, Rtl5, Rtn1, Runx1t1, Runx3, Samd11, Sbf1, Scn4b, Sfxn3, Sh3bp1, Sh3tc1, Shisa9, Slain1, Slc12a6, Slc16a1, Slc1a1, Slc25a34, Slc29a2, Slc35d2, Slc45a1,
Slc6a7, Slc6a9, Slu7, Smc1b, Smg9, Snx12, Sox6, Spam1, Spata20, Speg, Spin1, Spns2, Ssrp1, St6gal1, St7, Stk32c, Stx4a, Susd4, Swt1, Syn3, Syt6, Syvn1, Tagln, Tbx4, Tbxas1,
Tcaf2, Tcf24, Tdg, Tedc2, Tgif1, Th, Thsd1, Thsd4, Timm50, Tldc2, Tm7sf3, Tmed2, Tmeff2, Tmem114, Tmem132c, Tmem198, Tmem260, Tmem267, Tmem51, Tmem63b, Tmem63c, Tnfaip3, Tnnt2, Trib2, Triobp,
Trmt1l, Trpm1, Tspan9, Ttc17, Ttyh3, Ubtf, Ubxn8, Uchl5, Uncx, Uqcc6, Vamp2, Vax2, Vegfb, Wdr53, Wfdc2, Wfdc3, Wnt2b, Wsb2, Wwc2, Xlr5a, Xlr5b, Xlr5c, Zbtb1, Zdhhc5, Zfp143,
Zfp3, Zfp438, Zfp458, Zfp459, Zfp469, Zfp488, Zfp523, Zfp598, Zfp712, Zfp729a, Zfp729b, Zfp748, Zfp759, Zkscan5
